GO term: protein-FAD linkage
Species: Homo sapiens
Database: Gene Ontology annotations
Description: The formation of a linkage between a protein amino acid and flavin-adenine dinucleotide (FAD).
Identifier: GO:0018293
Parent terms: is a protein modification process
Aspect: biological process
Evidence codes: IMP mutant phenotype

Genes annotated directly (1):
- SDHAF2 (succinate dehydrogenase complex assembly factor 2): involved in, IMP PMID:19628817
